Disease: Joubert syndrome 3
Species: Homo sapiens
Database: GenCC gene-disease validity submissions
Identifier: MONDO:0012078

Genes (1):
- AHI1 (Abelson helper integration site 1): definitive (autosomal recessive, Ambry Genetics); definitive (autosomal recessive, ClinGen) PMID:15322546 PMID:15467982; strong (autosomal recessive, Labcorp Genetics (formerly Invitae)) PMID:15322546 PMID:16155189; definitive (autosomal recessive, Laboratory for Molecular Medicine); 3 more
